phosphatidyl-N-methylethanolamine N-methyltransferase activity
Xenopus laevis, Gene Ontology annotations

Catalysis of the reaction: S-adenosyl-L-methionine + phosphatidyl-N-methylethanolamine = S-adenosyl-L-homocysteine + phosphatidyl-N-dimethylethanolamine. Also catalyzes the transfer of a further methylgroup, producing phosphatidylcholine.

Identifier: GO:0000773
Synonyms: PLMT
Parent terms: is a N-methyltransferase activity; is a S-adenosylmethionine-dependent methyltransferase activity
Aspect: molecular function
Evidence codes: IEA electronic annotation

Genes annotated directly (1):
- pemt.L (phosphatidylethanolamine N-methyltransferase L homeolog): enables, IEA
